TG(20:2n6/14:1(9Z)/18:4(6Z,9Z,12Z,15Z))
Homo sapiens, Harmonizome dataset HMDB Metabolites of Enzymes

Link: http://www.hmdb.ca/metabolites/HMDB53362
Set type: metabolite
Association: protein-metabolite associations by manual literature curation
Measurement: association by literature curation

Genes (34):
- PNPLA3 (patatin like domain 3, 1-acylglycerol-3-phosphate O-acyltransferase)
- LIPE (lipase E, hormone sensitive type)
- MOGAT1 (monoacylglycerol O-acyltransferase 1)
- CETP (cholesteryl ester transfer protein)
- APOE (apolipoprotein E)
- PNLIP (pancreatic lipase)
- PNPLA4 (patatin like domain 4, phospholipase and triacylglycerol lipase)
- CEL (carboxyl ester lipase)
- MGLL (monoglyceride lipase)
- CPT1A (carnitine palmitoyltransferase 1A)
- APOA4 (apolipoprotein A4)
- LPL (lipoprotein lipase)
- LIPG (lipase G, endothelial type)
- CPT1B (carnitine palmitoyltransferase 1B)
- MTTP (microsomal triglyceride transfer protein)
- PLB1 (phospholipase B1)
- APOB (apolipoprotein B)
- LIPF (lipase F, gastric type)
- SLC27A1 (solute carrier family 27 member 1)
- PNLIPRP2 (pancreatic lipase related protein 2 (gene/pseudogene))
- PNLIPRP1 (pancreatic lipase related protein 1)
- P4HB (prolyl 4-hydroxylase subunit beta)
- APOA5 (apolipoprotein A5)
- DGAT1 (diacylglycerol O-acyltransferase 1)
- LIPA (lipase A, lysosomal acid type)
- CES1 (carboxylesterase 1)
- LIPC (lipase C, hepatic type)
- APOA1 (apolipoprotein A1)
- DGAT2 (diacylglycerol O-acyltransferase 2)
- CD36 (CD36 molecule (CD36 blood group))
- MOGAT2 (monoacylglycerol O-acyltransferase 2)
- CPT2 (carnitine palmitoyltransferase 2)
- APOC3 (apolipoprotein C3)
- MOGAT3 (monoacylglycerol O-acyltransferase 3)
